exonucleolytic catabolism of deadenylated mRNA
Homo sapiens, miEAA, miRPathDB GO Biological process mature

microRNAs (2):
- hsa-miR-3146
- hsa-miR-19a-3p
